ZNF587 (zinc finger protein 587)
Homo sapiens, ChEA3 tissue library, prostate

Content: genes co-expressed with the factor in samples of this tissue

Co-expressed genes (300):
ZNF814 GK5 ZNF587B ZNF841 PHC3 NKTR CFLAR MDM4 ZNF493 ARID1B TNRC6B FARP1 AGO3 DDX17 SMAD2 ZNF506 ZNF562 ZNF432 HOOK3 LRCH3 FBXL20 CATSPER2 ZNF552 ZNF875 AL136097.1
ZNF431 GTF2IRD2 ZKSCAN1 N4BP2L2 ZNF891 LPP MPV17L FAM241A ZNF264 CSPG4P12 NPHP3 SMG1 MED28 ARL17B ZNF708 SPDYE16 RP11-124L9.2 FAM227A NPIPB4 MBD5 ZNF417 SHPRH ENOSF1 FAM221A CCDC125
HLA-DQA1 DPY19L3 MRTFB GCC2 ZFP14 ZNF445 AAK1 NOTCH2NLA POLR2J3 ZNF333 PLEKHA5 TTC3 INO80D ZNF26 ATXN3 RGPD6 GOLGB1 UTRN UBN2 HERC2P9 ZNF667 USF3 ZNF793 RP11-188C12.2 ZNF283
WDR27 MORC4 POU5F2 AC073333.1 SMG1P1 ABI2 ZNF621 PAPPA RP11-274B21.1 ZNF586 SORBS2 ZBTB20 AC009060.1 CFAP44 DIP2A REV3L L3MBTL1 ABCA5 GARRE1 TAB3 ZNF549 C2CD3 OGT UBAP1L TVP23C
ARHGEF38 BAZ2B ZNF528 ZNF233 NEDD4 KANSL1 ZNF8 DMAC2L RBM47 MPDZ IRGQ RPL32P3 NOPCHAP1 INTS6 LRP2BP APOL4 CRYBB2P1 SLC60A2 ICA1L SLC25A16 AC092881.1 ZNF320 ZNF577 RP11-10O17.1 ZNF224
ZNF83 TET2 CEP43 GOLGA4 SMG1P3 C12orf76 HELB TSHZ2 WTIP PARD3B AC074141.3 CDKL5 BLTP1 EXOSC6 OPHN1 ERVW-1 PBOV1 EFHC1 NPIPB5 SLC35E3 CA5B PEX26 HECTD4 CNKSR3 ZNF33A
VMAC ELK4 GPR155 REL AFF1 PSMD10P1 ZBTB25 ZNF483 ACOT11 OGG1 RPAP2 LRRC37A3 ANKRD36 LONRF2 SLC27A5 TCAF2 ZMAT1 ZNF280D PSMG4 RGPD5 TCTN1 LONP2 CC2D2A ZNF37BP WDPCP
RP11-226E21.4 C4orf36 KLRD1 ZNF160 VPS53 FSIP2 FGF13 GRK3 CPLANE1 PFN1P2 AKR1B15 RP11-1023L17.1 SLC25A27 FAM47E PCDHGA8 PLEKHM3 PIAS2 ATXN1 KANSL1L PLA2R1 AMN1 ZNF704 PCDHGA6 PIGL HINFP
ALMS1 KLHL6 ZNF611 ODF2L B4GALNT2 RORA NBPF9 CARD8 CHST12 RSKR NAIP ORC4 TXLNGY ZNF382 MAVS MAPKAPK5 DOP1B ZNF440 EP400P1 SECISBP2 ATP9B ECHDC2 SBF2 AF111168.1 ATP8A1
MYO9A UNC80 TSSC2 ZNF548 ACSF3 NIBAN3 SMG1P7 CARINH CFAP70 RP11-307A17.2 PIKFYVE MLYCD RSPH3 LRRTM2 ATM BCAS3 PCDHA4 ZNF347 TMEM192 ZNF37A PCCA ATF7IP AP000347.2 DPY19L2P2 UNC5C
ARL17A CHD6 LTO1 RPS6KA5 ZNF606 MACROD2 TIGD1 AL023806.1 RREB1 NFIB NHLRC2 KMT2C CPNE4 ZBTB37 ABCA6 CHD2 OLA1P3 CTD-2245F17.3 SLC22A5 TYW5 ACSM2A DIP2C-AS1 MSI2 ZNF652 ALG11
TEX9 ATXN2 GABPB2 PHYKPL BRWD1 USP34 ZNF780B GOLGA2P5 ZNF235 AHI1 KIR3DX1 ZNF765 ATAD2B ZNF559-ZNF177 BLOC1S6 ZNF439 CLN5 RP11-437B10.1 SPATA31G1 MIPOL1 NSUN7 TTC7B HYPK DYNAP TMEM45A
